GO term: diacylglycerol-dependent serine/threonine kinase activity
Species: Canis lupus familiaris
Database: Gene Ontology annotations
Description: Catalysis of the reaction: ATP + a protein = ADP + a phosphoprotein. This reaction requires diacylglycerol.
Identifier: GO:0004697
Synonyms: diacylglycerol-activated phospholipid-dependent PKC activity; diacylglycerol-activated phospholipid-dependent protein kinase C activity; PKC activity
Parent terms: is a protein serine/threonine kinase activity
Child terms with annotated genes: calcium,diacylglycerol-dependent serine/threonine kinase activity (5); diacylglycerol-dependent, calcium-independent serine/threonine kinase activity (3)
Aspect: molecular function
Evidence codes: IEA electronic annotation

Genes annotated directly: enables, IEA (16):
DGKQ, PKN1, PKN2, PKN3, PRKCA, PRKCB, PRKCD, PRKCE, PRKCG, PRKCH, PRKCI, PRKCQ, PRKCZ, PRKD1, PRKD2, PRKD3
